MicroRNA MIR216 family (MIR216)
Homo sapiens, HGNC gene groups

References: PMID:21878506, PMID:25741595.

Identifier: HGNC group 1763
Parent terms: subgroup of MicroRNAs (MIR)

Members (2):
- MIR216A (microRNA 216a)
- MIR216B (microRNA 216b)
